Phenotype: larval thoracic lateral multidendritic neuron ldaB
Species: Drosophila melanogaster
Database: FlyBase phenotype annotations (phenotypic class, or the anatomical structure affected)
Description: Second most ventral multidendritic neuron of the larval thoracic lateral cluster.
Identifier: FBbt:00002032
Parent terms: is a larval multidendritic class III neuron; is a larval thoracic lateral multidendritic neuron

Genes whose perturbation gives this phenotype (2):
- ct (cut): ct<C145> (somatic clone) PMID:12654247
- sn (singed): sn<3> (third instar larval stage) PMID:22764047; sn<36a> (third instar larval stage) PMID:22764047
